Organism: Mus musculus
Source: Alliance of Genome Resources curated wild-type expression
Aspect: anatomical structure

Genes expressed here (72):
- Aldh1a3 (aldehyde dehydrogenase family 1, subfamily A3): (TS15, RNA in situ) PMID:11044606; (TS15, RNA in situ) PMID:10906479
- Arnt (aryl hydrocarbon receptor nuclear translocator): (TS17, immunohistochemistry) PMID:8589438; (TS17, RNA in situ) PMID:8589438
- Ate1 (arginyltransferase 1): (TS15, knock-in reporter) PMID:12098698
- Bmp7 (bone morphogenetic protein 7): (TS15, RNA in situ) PMID:9056639
- Capn10 (calpain 10): (TS15, immunohistochemistry) PMID:12634108
- Capn3 (calpain 3): (TS15, immunohistochemistry) PMID:12634108
- Cdh2 (cadherin 2): (TS15, immunohistochemistry) PMID:11076764; (TS15, RNA in situ) PMID:12126948
- Cdh3 (cadherin 3): (TS15, RNA in situ) PMID:12126948
- Cdkn1c (cyclin dependent kinase inhibitor 1C): (TS15, RNA in situ) PMID:7729684; (TS15, RNA in situ) PMID:10446277
- Crim1 (cysteine rich transmembrane BMP regulator 1): (TS15, RNA in situ) PMID:10842084
- Cryaa (crystallin, alpha A): (TS16, RNA in situ) PMID:18675797
- Cryab (crystallin, alpha B): (TS16, RNA in situ) PMID:18675797
- Ctnnb1 (catenin beta 1): (TS16, immunohistochemistry) PMID:25038041
- Ctnnd1 (catenin delta 1): (TS16, immunohistochemistry) PMID:25038041
- Daam1 (dishevelled associated activator of morphogenesis 1): (TS15, RNA in situ) PMID:15533824
- Dach1 (dachshund family transcription factor 1): (TS15, RNA in situ) PMID:9915577
- Dag1 (dystroglycan 1): (TS15, immunohistochemistry) PMID:17676646
- Dkk1 (dickkopf WNT signaling pathway inhibitor 1): (TS15, RNA in situ) PMID:15053977
- Dkk2 (dickkopf WNT signaling pathway inhibitor 2): (TS15, RNA in situ) PMID:15053977
- Dkk3 (dickkopf WNT signaling pathway inhibitor 3): (TS15, RNA in situ) PMID:15053977
- Dtna (dystrobrevin alpha): (TS15, immunohistochemistry) PMID:15261837
- Eya1 (EYA transcriptional coactivator and phosphatase 1): (TS15, RNA in situ) PMID:9006082
- Foxd3 (forkhead box D3): (TS15, RNA in situ) PMID:9767163
- Foxe3 (forkhead box E3): (TS16, RNA in situ) PMID:18675797; (TS15, RNA in situ) PMID:10890982; 1 more
- Fzd8 (frizzled class receptor 8): (TS15, RNA in situ) PMID:10559494
- Gad1 (glutamate decarboxylase 1): (TS15, immunohistochemistry) PMID:17969168
- Gad2 (glutamic acid decarboxylase 2): (TS15, immunohistochemistry) PMID:17969168
- Gata3 (GATA binding protein 3): (TS15, knock-in reporter) PMID:30295986
- Gja1 (gap junction protein, alpha 1): (TS15, immunohistochemistry) PMID:1315676
- Gli1 (GLI-Kruppel family member GLI1): (TS17, RNA in situ) PMID:31638440
- Jag1 (jagged 1): (TS15, RNA in situ) PMID:19389370; (TS15, immunohistochemistry) PMID:19389370
- Lama1 (laminin, alpha 1): (TS15, immunohistochemistry) PMID:17676646; (TS15, RNA in situ) PMID:1725162
- Lamb1 (laminin B1): (TS15, RNA in situ) PMID:1725162
- Lamc1 (laminin, gamma 1): (TS15, RNA in situ) PMID:1725162
- Lef1 (lymphoid enhancer binding factor 1): (TS17, RNA in situ) PMID:31638440
- Lipg (lipase G, endothelial type): (TS17, RNA in situ) PMID:15576837
- Mab21l1 (mab-21-like 1): (TS15, RNA in situ) PMID:10349626
- Maf (MAF bZIP transcription factor): (TS15, RT-PCR) PMID:26138486; (TS16, RNA in situ) PMID:10383433; 1 more
- Meis1 (Meis homeobox 1): (TS16, immunohistochemistry) PMID:20413611
- Meis2 (Meis homeobox 2): (TS16, immunohistochemistry) PMID:20413611
- Mfn2 (mitofusin 2): (TS17, RNA in situ) PMID:29367651
- Mkx (mohawk homeobox): (TS15, RNA in situ) PMID:16824806
- Msx2 (msh homeobox 2): (TS14, RNA in situ) PMID:29921154
- Mycl (Mycl proto-oncogene, bHLH transcription factor): (TS15, RNA in situ) PMID:7882978
- Mycn (Mycn proto-oncogene, bHLH transcription factor): (TS15, RNA in situ) PMID:8404543
- Myh10 (myosin, heavy polypeptide 10, non-muscle): (TS16, immunohistochemistry) PMID:25038041
- Nid1 (nidogen 1): (TS15, immunohistochemistry) PMID:1725162
- Nsun2 (NOL1/NOP2/Sun domain family member 2): (TS15, RNA in situ) PMID:23816522
- Nsun3 (NOL1/NOP2/Sun domain family member 3): (TS15, RNA in situ) PMID:23816522
- Nsun4 (NOL1/NOP2/Sun domain family, member 4): (TS15, RNA in situ) PMID:23816522
- Nsun5 (NOL1/NOP2/Sun domain family, member 5): (TS15, RNA in situ) PMID:23816522
- Nsun6 (NOL1/NOP2/Sun domain family member 6): (TS15, RNA in situ) PMID:23816522
- Nsun7 (NOL1/NOP2/Sun domain family, member 7): (TS15, RNA in situ) PMID:23816522
- Pax6 (paired box 6): (TS15, RT-PCR) PMID:26138486; (TS17, immunohistochemistry) PMID:36008362; 11 more
- Pitx3 (paired-like homeodomain transcription factor 3): (TS16, RNA in situ) PMID:10861284; (TS16, RNA in situ) PMID:9620774
- Plat (plasminogen activator, tissue): (TS15, immunohistochemistry) PMID:15978259
- Pou2f1 (POU domain, class 2, transcription factor 1): (TS15, immunohistochemistry) PMID:17140559
- Prox1 (prospero homeobox 1): (TS15, immunohistochemistry) PMID:11850194; (TS15, RT-PCR) PMID:26138486
- Ptch1 (patched 1): (TS17, RNA in situ) PMID:31638440
- Rala (Ras like proto-oncogene A): (TS15, RNA in situ) PMID:11025226
- Ralb (Ras like proto-oncogene B): (TS15, RNA in situ) PMID:11025226
- Sall2 (spalt like transcription factor 2): (TS17, RNA in situ) PMID:18818376
- Sdc1 (syndecan 1): (TS15, immunohistochemistry) PMID:2015796
- Shroom3 (shroom family member 3): (TS16, immunohistochemistry) PMID:25038041
- Six3 (sine oculis-related homeobox 3): (TS15, immunohistochemistry) PMID:11458394; (TS16, immunohistochemistry) PMID:20413611; 2 more
- Sox2 (SRY (sex determining region Y)-box 2): (TS15, RNA in situ) PMID:9851982; (TS16, immunohistochemistry) PMID:20413611; 1 more
- Wnt5a (WNT family member 5A): (TS15, RNA in situ) PMID:25540130; (TS15, RNA in situ) PMID:15053977
- Wnt5b (WNT family member 5B): (TS15, RNA in situ) PMID:15053977
- Wnt7a (WNT family member 7A): (TS15, RNA in situ) PMID:15053977
- Wnt7b (WNT family member 7B): (TS15, RNA in situ) PMID:15053977
- Wnt8a (WNT family member 8A): (TS15, RNA in situ) PMID:15053977
- Wnt8b (WNT family member 8B): (TS15, RNA in situ) PMID:15053977

Structure: lens placode
Identifier: EMAPA:16672
Parent terms: is a cranial placode; is a non-neurogenic placode; is a lens primordium; part of eye
